# Retinal coloboma

Organism: Homo sapiens
Source: Human Phenotype Ontology gene annotations

A notch or cleft of the retina or choroid, located vertically below the optic disc.

Genes with this phenotype in their diseases (32):
- INPP5E (inositol polyphosphate-5-phosphatase E): Joubert syndrome with ocular anomaly (ORPHA:220493, occasional)
- MKS1 (MKS transition zone complex subunit 1): Joubert syndrome with ocular anomaly (ORPHA:220493, occasional)
- TBC1D32 (TBC1 domain family member 32): orofaciodigital syndrome IX (OMIM:258865)
- ZEB2 (zinc finger E-box binding homeobox 2): Mowat-Wilson syndrome due to monosomy 2q22 (ORPHA:261537, occasional); Mowat-Wilson syndrome due to a ZEB2 point mutation (ORPHA:261552, occasional)
- RAB3GAP1 (RAB3 GTPase activating protein catalytic subunit 1): Micro syndrome (ORPHA:2510, occasional)
- C2CD3 (C2 domain containing 3 centriole elongation regulator): Orofaciodigital syndrome type 14 (ORPHA:434179, frequent); orofaciodigital syndrome type 14 (OMIM:615948)
- SALL2 (spalt like transcription factor 2): coloboma, ocular, autosomal recessive (OMIM:216820, 3/3)
- TBC1D20 (TBC1 domain family member 20): Micro syndrome (ORPHA:2510, occasional)
- FIBP (FGF1 intracellular binding protein): Tall stature-intellectual disability-renal anomalies syndrome (ORPHA:500095, frequent); tall stature-intellectual disability-renal anomalies syndrome (OMIM:617107, 1/1)
- TFAP2A (transcription factor AP-2 alpha): branchiooculofacial syndrome (OMIM:113620, 2/6)
- CEP41 (centrosomal protein 41): Joubert syndrome with ocular anomaly (ORPHA:220493, occasional)
- RAP1B (RAP1B, member of RAS oncogene family): thrombocytopenia 11 with multiple congenital anomalies and dysmorphic facies (OMIM:620654, 1/5)
- CHD7 (chromodomain helicase DNA binding protein 7): CHARGE syndrome (OMIM:214800)
- CEP120 (centrosomal protein 120): Joubert syndrome with ocular anomaly (ORPHA:220493, occasional)
- CASK (calcium/calmodulin dependent serine protein kinase): syndromic X-linked intellectual disability Najm type (OMIM:300749, 1/6)
- RAB18 (RAB18, member RAS oncogene family): Micro syndrome (ORPHA:2510, occasional)
- B3GLCT (beta 3-glucosyltransferase): Peters plus syndrome (OMIM:261540)
- PAX2 (paired box 2): renal coloboma syndrome (OMIM:120330); Renal coloboma syndrome (ORPHA:1475, occasional)
- CEP290 (centrosomal protein 290): Joubert syndrome 5 (OMIM:610188, 2/12)
- MAN2C1 (mannosidase alpha class 2C member 1): congenital disorder of deglycosylation 2 (OMIM:619775, 1/4)
- UGGT1 (UDP-glucose glycoprotein glucosyltransferase 1): Congenital disorder of glycosylation, type IICC (OMIM:621381, 1/1)
- HMX1 (H6 family homeobox 1): oculoauricular syndrome (OMIM:612109, 1/2)
- AHI1 (Abelson helper integration site 1): Joubert syndrome with ocular anomaly (ORPHA:220493, occasional)
- RAB3GAP2 (RAB3 GTPase activating non-catalytic protein subunit 2): Micro syndrome (ORPHA:2510, occasional)
- PIGL (phosphatidylinositol glycan anchor biosynthesis class L): CHIME syndrome (OMIM:280000, 8/8); CHIME syndrome (ORPHA:3474, very frequent)
- FGF3 (fibroblast growth factor 3): Otodental syndrome (ORPHA:2791, occasional)
- PUF60 (poly(U) binding splicing factor 60): Intellectual disability-cardiac anomalies-short stature-joint laxity syndrome (ORPHA:508498, occasional); 8q24.3 microdeletion syndrome (ORPHA:508488, occasional)
- INTS1 (integrator complex subunit 1): neurodevelopmental disorder with cataracts, poor growth, and dysmorphic facies (OMIM:618571, 1/5)
- SALL4 (spalt like transcription factor 4): Duane-radial ray syndrome (OMIM:607323)
- ALDH1A3 (aldehyde dehydrogenase 1 family member A3): isolated microphthalmia 8 (OMIM:615113, 1/3)
- KIAA0586 (KIAA0586): short-rib thoracic dysplasia 14 with polydactyly (OMIM:616546, 2/8)
- FZD5 (frizzled class receptor 5): microphthalmia/coloboma 11 (OMIM:620731, 8/17)

Genes in whose patients this phenotype was looked for and not seen (2):
- KDM6A (lysine demethylase 6A): Kabuki syndrome 1 (OMIM:147920, 0/1)
- KMT2D (lysine methyltransferase 2D): Kabuki syndrome 1 (OMIM:147920, 0/1)

Identifier: HP:0000480
Synonyms: Hole in the back of the eye
Parent terms: is a Abnormal retinal morphology; is a Coloboma
